Transcription factor: Tcf7 (transcription factor 7, T cell specific) (part 2 of 2)
Species: Mus musculus
Database: UniBind robust binding sites
Method: ChIP-seq peaks with a well-placed motif match, within 1000 bases of a transcription start site; from most of the collection's experiments

Genes with a site, most supported first, continued:
Sp2, Mrpl10, Lrrc46, ENSMUSG00000085586, ENSMUSG00000093004, Cisd3, Psmb3, B230217C12Rik, Fbxo47, Gm11630, Med1, Stard3, 1700003D09Rik, Grb7, Ikzf3, Nr1d1, Msl1, ENSMUSG00000064491, Hap1, P3h4, Stat5b, Mlx, Psmc3ip, Plekhh3, Aarsd1,
Nbr1, Brca1, ENSMUSG00000065944, Arl4d, Etv4, Mpp2, Hdac5, Mir8101, Ubtf, Gpatch8, Ccdc43, Hexim1, Fmnl1, Map3k14, ENSMUSG00000078635, Arhgap27, Arhgap27os3, Plekhm1, ENSMUSG00000106014, Kansl1, Itgb3, Taco1, ENSMUSG00000085255, Limd2, ENSMUSG00000075480,
Cep95, Helz, ENSMUSG00000059706, Prkca, ENSMUSG00000099630, Gna13, Gm11696, Amz2, Prkar1a, ENSMUSG00000087259, Mtnap1, Vcf1, Cpsf4l, ENSMUSG00000085844, Nherf1, Fdxr, Armc7, Nt5c, Slc25a19, Myo15b, H3f3b, Unc13d, Wbp2, Acox1, Ten1,
Srp68, ENSMUSG00000085434, Usp36, Timp2, C1qtnf1, Eif4a3, Sgsh, Slc26a11, Chmp6, Cep131, Hgs, Arl16, Ogfod3, Hexd, Qtgal, Kif3c, Dtnb, Dnmt3a, Dnajc27, Ldah, Pum2, Rdh14, Nbas, Trib2, ENSMUSG00000097580,
E2f6, Nol10, ENSMUSG00000114024, Gm48290, Gm49326, Gm25821, Iah1, Cmpk2, Adi1, Eipr1, Dld, Cbll1, Gm29541, Dus4l, ENSMUSG00000112171, Sypl1, 4933406C10Rik, Gm24922, Bzw2, Ankmy2, Pnpla8, Gm47096, ENSMUSG00000064663, 1700031P21Rik, ENSMUSG00000112412,
Egln3, Cfl2, ENSMUSG00000113209, Nfkbia, Mbip, Mipol1, Prps1l3, Sec23a, Pnn, Mia2, Mgat2, Rpl36al, 9330151L19Rik, Gm49383, ENSMUSG00000099250, ENSMUSG00000105145, ENSMUSG00000105398, Arf6, ENSMUSG00000052673, Atl1, Map4k5, Gm3086, Nin, Gm48695, Gm48747,
Frmd6, ENSMUSG00000113900, ENSMUSG00000118552, Wdr89, Zbtb1, Zbtb25, 4930426I24Rik, Hspa2, Plekhg3, Max, Tmem229b, Rdh11, Rad51b, Zfp36l1, ENSMUSG00000112545, Susd6, Gm47941, Cox16, Dpf3, Dcaf4, Zfyve1, Zfp410, Gm47484, Aldh6a1, Lin52,
Abcd4, Tmed10, Gm47819, Fos, Irf2bpl, Tmed8, Samd15, Ism2, Dio2, Gm26512, 4930474N09Rik, Foxn3, Gm47196, Tdp1, Rps6ka5, Golga5, Itpk1, Lyset, Moap1, Btbd7, Syne3, Gm47650, Atg2b, Gskip, Gm2800,
Ccnk, Cyp46a1, Degs2, Slc25a47, Wdr20, Rcor1, Eif5, Gm15996, Klc1, Adss1, Siva1, Akt1, Gpr132, ENSMUSG00000097476, Btbd6, Ighv9-4, Ighv1-78, ENSMUSG00000105123, Ighv1-82, ENSMUSG00000105605, Gm5441, Sp4, Sp8, Gdi2, Akr1e1,
ENSMUSG00000094772, Klf6, Zmynd11, Lgals8, Edaradd, Lyst, Ggps1, Arid4b, Cdk13, Rala, ENSMUSG00000113528, Stard3nl, Gm42683, Pgbd1, ENSMUSG00000085788, ENSMUSG00000082396, H2ac13, H2ac15, H2bc15, ENSMUSG00000105580, H3c11, Gm11292, H2bc12, H2ac12, ENSMUSG00000104608,
H2bc11, H2ac11, ENSMUSG00000105433, Zfp322a, ENSMUSG00000113440, ENSMUSG00000104750, H3c7, H2bc9, H4c6, H2bc8, H2ac8, ENSMUSG00000104771, H2bc7, H2ac7, ENSMUSG00000105924, H2bc6, H1f4, ENSMUSG00000080741, ENSMUSG00000104997, H4c3, H2ac4, H4c1, H1f1, Gmnn, 2610307P16Rik,
Sox4, Cdkal1, E2f3, Gm23206, Irf4, Mylk4, Serpinb9, Ripk1, Serpinb6a, Tubb2a, Gm47076, Psmg4, 1700011B04Rik, Gm18643, ENSMUSG00000100022, Gm47754, Gm40915, Bloc1s5, Gm47400, Gm47061, Tmem14c, Tmem170b, Gm37698, ENSMUSG00000100071, Hivep1,
Sirt5, Nol7, Rnf182, Gm33115, Gm33195, Gm47523, Nhlrc1, Rnf144b, Cenpp, Nol8, Nfil3, Thoc3, Rab24, Mxd3, Grk6, Pdlim7, Fam193b, Hnrnpa0, Idnk, Gm48295, Ubqln1, Naa35, ENSMUSG00000096212, ENSMUSG00000113626, Zfp808,
ENSMUSG00000076246, Zfp935, Platr25, ENSMUSG00000096098, Ptch1, ENSMUSG00000102282, Gm47418, Zfp708, Zfp459, Zfp874b, Zfp748, 9430065F17Rik, Zfp729a, ENSMUSG00000114923, Srd5a1, Nsun2, Med10, ENSMUSG00000113909, ENSMUSG00000090004, Zfp72, ENSMUSG00000112964, Zfp825, Gm49763, Gm46430, Arsk,
Skic3, Arrdc3, ENSMUSG00000089827, ENSMUSG00000089940, Atg10, Zcchc9, Fam151b, Gm4814, Wdr41, Zbed3, ENSMUSG00000113631, Tnpo1, Ptcd2, Mrps27, Cdk7, Kdg4, Cenph, Gm47533, Mast4, Erbin, Ppwd1, Cenpk, Adamts6, ENSMUSG00000042590, Kif2a,
3830408C21Rik, Zswim6, Smim15, Ercc8, Ndufaf2, Depdc1b, ENSMUSG00000090358, Gpbp1, Il6st, Esm1, Arl15, A430090L17Rik, Ndufs4, Gm29767, Emb, Gm17509, Mrps30, ENSMUSG00000097411, Zbtb35, Tcstv4, Abhd6, Pdhb, Gm47743, Gm8517, Top2b,
Gm48163, Kcnk5, Anxa7, 1810062O18Rik, Zswim8, Samd8, Polr3a, ENSMUSG00000114288, ENSMUSG00000104183, Slmap, Arf4, ENSMUSG00000090861, Il17rd, Ccdc66, Selenok, Chdh, Prkcd, Timm23, Parg, Ercc6, Mapk8, A930038B10Rik, Grid1, Tspan14, Prxl2a,
ENSMUSG00000089901, Gnpnat1, Cgrrf1, ENSMUSG00000061510, ENSMUSG00000115100, Fbxo34, Parp2, Rpph1, Ndrg2, Hnrnpc, Trav11n, Trav14n-3, Trav13-1, Trav9-2, Trav7-6, Trav13-4-dv7, Trdv2-1, Traj53, Traj54, Lrp10, ENSMUSG00000115767, 4931414P19Rik, Gm17606, Bcl2l2, Gm20521,
Pabpn1, Thtpa, Tm9sf1, Gm49747, Mdp1, Rabggta, Pspc1, Eef1akmt1, 1700039M10Rik, Lats2, Gm49361, Micu2, ENSMUSG00000097303, Spata13, ENSMUSG00000102151, Dleu7, Ints6, Wdfy2, Mir8098, Ctsb, Kif13b, Extl3, ENSMUSG00000114621, Ppp3cc, Polr3d,
Mir320, Nudt18, Fhip2b, Dok2, Fndc3a, Itm2b, Lcp1, ENSMUSG00000089733, Cog3, Gm48931, Gm4632, Rgcc, Tdrd3, Bora, Pibf1, Dis3, Tbc1d4, Uchl3, ENSMUSG00000095037, ENSMUSG00000088971, Cln5, Fbxl3, Slain1, ENSMUSG00000093192, Rbm26,
Gpc5, Gm22379, Mbnl2, Dock9, Gpr18, Oxct1, ENSMUSG00000087221, Prkaa1, Ttc33, ENSMUSG00000087532, Ptger4, Fyb1, Rictor, Nipbl, Nadk2, Zfr, Mtmr12, Golph3, 1810049J17Rik, Basp1, Gm5468, Myo10, Dap, Marchf6, Mtdh,
Rpl30, ENSMUSG00000115685, Fbxo43, Spag1, Gm34093, Pabpc1, ENSMUSG00000115537, Gm34529, Zfp706, Gm26766, Gm24833, Rrm2b, ENSMUSG00000115249, 9330182O14Rik, ENSMUSG00000097232, Angpt1, ENSMUSG00000097805, Rad21, Enpp2, Zhx2, 9130401M01Rik, Zhx1, Gm29394, Atad2, Tmem65,
Rnf139, Gm49356, Myc, Gm49014, ENSMUSG00000115377, ENSMUSG00000116289, Ptk2, Gm49066, Ptp4a3, Them6, ENSMUSG00000100880, Ly6e, Ly6i, ENSMUSG00000101132, Gm37042, ENSMUSG00000099034, Gm15945, Top1mt, Mafa, Gsdmd, Zfp707, ENSMUSG00000116120, Exosc4, Adck5, Ppp1r16a,
Lrrc14, Recql4, Lrrc24, C030006K11Rik, Gm22107, Ift27, Gm49694, Tst, Mpst, Il2rb, Elfn2, Card10, Gga1, Gm49510, Lgals1, Nol12, Ankrd54, Cby1, Fam227a, Sun2, Gm16576, Cbx6, Npcd, Gm59337, Apobec3,
Syngr1, Grap2, A430088P11Rik, Adsl, Ep300, ENSMUSG00000103520, L3mbtl2, Tob2, Gm49476, Polr3h, Ccdc134, Srebf2, Cenpm, Tcf20, Nfam1, ENSMUSG00000116409, Siral2, Cerk, Zbed4, Pim3, ENSMUSG00000093394, Dennd6b, Sco2, Mapk8ip2, Abcd2,
ENSMUSG00000087965, Twf1, Arid2, Slc38a1, Rnd1, Arf3, Troap, Gm34284, ENSMUSG00000095635, Fmnl3, Cers5, Larp4, ENSMUSG00000100084, Tmt1a, Tfcp2, Pou6f1, Gm49492, Cela1, Nr4a1, Gm49499, Eif4b, Map3k12, Atp5mc2, Mir688, Hoxc5,
Mir615, Cbx5, Copz1, Zfp597, Trap1, Adcy9, Nmral1, ENSMUSG00000087168, Hapstr1, Dexi, Clec16a, Tnp2, Prm1, Rmi2, Litaf, Txndc11, Rsl1d1, 2610020C07Rik, Cep20, Mcm4, Prkdc, Pkp2, Ppil2, 2610318N02Rik, Mir301b,
Ube2l3, Crkl, Lztr1, Gm49683, Abcc5, Ehhadh, Map3k13, 1300002E11Rik, ENSMUSG00000116847, Gm15651, Eif4a2, C730014E05Rik, BC106179, A230028O05Rik, Gm32679, Hes1, Gm49645, Atp13a3, ENSMUSG00000116793, Lmln, Osbpl11, 1700007L15Rik, Muc13, Hacd2, ENSMUSG00000116840,
Kpna1, ENSMUSG00000086324, Fam162a, Mix23, Lrrc58, Gpr156, Cox17, ENSMUSG00000095464, Timmdc1, B4galt4, Gm49734, Ccdc191, Qtrt2, BC016579, Cip2a, Dzip3, Ift57, Cep97, Gm8900, Rpl24, Gm28037, Senp7, Nit2, ENSMUSG00000097876, Tbc1d23,
Cmss1, St3gal6, 1700022E09Rik, Arl13b, 4930453N24Rik, Btg3, Mir155hg, Hemk2, Rwdd2b, Cct8, B130034C11Rik, Bach1, Tiam1, Gm49704, Sod1, Mis18a, Ifnar2, A930006K02Rik, Gm49626, Gm49625, Tmem50b, Dnajc28, Setd4, Cbr1, ENSMUSG00000023795,
Scaf8, Gm21926, Zdhhc14, Serac1, Gtf2h5, 1700010I14Rik, Agpat4, Map3k4, 4732491K20Rik, Fam120b, Tbp, Prdm9, BC002059, Riok2, Gm53028, Zfp160, Zfp52, 9330136K24Rik, Zfp983, ENSMUSG00000117070, Zfp229, 6330415G19Rik, Zfp13, Hcfc1r1, Thoc6,
Zfp598, Hagh, Fahd1, Spsb3, Nubp2, Nme3, Jpt2, Ift140, Cramp1, Unkl, Tsr3, Gnptg, Baiap3, Ube2i, Lmf1, Ciao3, Haghl, Metrn, Stub1, Wdr90, Mcrip2, Pigq, ENSMUSG00000118107, Dusp1, Ergic1,
Crebrf, Bak1, Itpr3, Cmtr1, Ccdc167, ENSMUSG00000117434, Gm50017, ENSMUSG00000117786, Abcg1, ENSMUSG00000089622, Slc37a1, Pknox1, ENSMUSG00000093323, Sik1, Brd4, Gm26549, Rasal3, Cyp4f41-ps, Zfp472, Zfp763, Myo1f, Dhx16, H2-T24, ENSMUSG00000106106, ENSMUSG00000118642,
Cenpq, Mmut, Runx2, Gm35097, Spats1, Tmem151b, Mrpl14, Tmem63b, Vegfa, Gtpbp2, Lrrc73, Mea1, Klhdc3, Cnpy3, Ccnd3, Gm15556, Mocs1, Gm20540, Gm46574, Gm20098, Gm5094, Sh3gl1, Chaf1a, Uhrf1, Ndufa11,
Vmac, Clpp, Dennd1c, Tnfsf14, Gpr108, Vav1, Gm17133, Ddx11, ENSMUSG00000097154, Myl12a, Gm49909, Lpin2, Smchd1, Ndc80, Mettl4-ps1, Lclat1, Fez2, Cebpzos, Atl2, ENSMUSG00000117415, Srsf7, Ttc39d, Sos1, ENSMUSG00000117375, Map4k3,
ENSMUSG00000054957, Thumpd2, Cox7a2l, Mta3, ENSMUSG00000117431, Thada, Epas1, C330024C12Rik, Calm2, Msh2, Foxn2, Mettl4, 2700099C18Rik, Cul2, Zfp438, Arhgap12, Kif5b, ENSMUSG00000117519, Rab18, Npc1, Ankrd29, Cabyr, Ss18, ENSMUSG00000117613, E430002N23Rik,
ENSMUSG00000086287, Rmp24, Slc25a46, ENSMUSG00000092124, Sap130, Wdr33, Iws1, Stard4, Gm50265, Nme5, Brd8, Kif20a, Cdc23, Fam53c, Etf1, ENSMUSG00000088059, Mir1949, Matr3, Dnajc18, Sting1, ENSMUSG00000100320, ENSMUSG00000118358, C330008A17Rik, Pfdn1, Slc35a4,
Apbb3, Wdr55, Zmat2, Pcdhgc4, Ndfip1, Spry4, ENSMUSG00000118257, Arhgap26, Nr3c1, Gm50396, Prelid2, Tcerg1, Dcp2, Tmed7, Eif1a, Ap3s1, Atg12, Snx2, Csnk1g3, Gm4221, Gramd2b, Lmnb1, C330018D20Rik, Dctn4, Grpel2,
1500015A07Rik, Fbxo38, Spink10, Malt1, Pmaip1, Mppe1, Prelid3a, Ptpn2, Ldlrad4, 4930503L19Rik, Stard6, Mex3c, Smad4, Elac1, Ska1, Acaa2, Rpl17, Snord58b, Ier3ip1, ENSMUSG00000117732, Hdhd2, Ark2n, ENSMUSG00000056682, Atp5f1a, Epg5,
Slc14a1, Gm50211, Nfatc1, Zfp236, Gm10524, ENSMUSG00000117888, 4930445N18Rik, Zfp516, Ptgr3, Socs6, Tmx3, Gm50374, Gm2141, Rbm14, Gm21992, Slc29a2, Brms1, Yif1a, Eif1ad, Banf1, Fibp, Efemp2, Snx32, Sipa1, Znrd2,
Gm50387, Gm37376, ENSMUSG00000098865, Syvn1, Znhit2, Vps51, Sac3d1, Map4k2, Prdx5, Trmt112, Mir6990, Esrra, Gpr137, Bad, Stip1, Cox8a, Spindoc, ENSMUSG00000099923, Zfta, Slc22a8, Gm25855, Gm25894, ENSMUSG00000108414, Tmem179b, Taf6l,
Snora57, 1810009A15Rik, Mir5136, Gm49416, B3gat3, Mta2, ENSMUSG00000114220, Tut1, Incenp, ENSMUSG00000118100, Gm50324, Gm50343, Gm50345, Fen1, Tmem258, Sdhaf2, Cpsf7, Cd6, ENSMUSG00000067555, Mrpl16, Dtx4, Fam111a, Zfp91, Gm44505, Tle4,
Psat1, Gnaq, 1110059E24Rik, Abhd17b, Klf9, ENSMUSG00000117979, Zng1, Jak2, Insl6, Asah2, Pten, Gm29863, Fas, Kif11, Myof, Cep55, ENSMUSG00000069554, Fra10ac1, Hells, Pdlim1, Aldh18a1, Ccnj, Dntt, Arhgap19, Rrp12,
Avpi1, Zfyve27, Nkx2-3, Scd2, Sema4g, Kazald1, Pitx3, Fbxl15, Arl3, Sfxn2, Sh3pxd2a, Smc3, Gm50402, Acsl5, Casp7, Dclre1a, Nhlrc2, B230217O12Rik, Trub1, Atrnl1, Rab11fip2, ENSMUSG00000091378, Nanos1, Sfxn4, Prdx3,
Zfp950, Suv39h2, Cdnf, Msantd7, Hspa14, Fam107b, Mcm10, Itih5, Pfkfb3, ENSMUSG00000102329, Rbm17, Il2ra, Ankrd16, Fbh1, Trdmt1, Vim, Plxdc2, Mllt10, Commd3, Bmi1, Spag6, Msrb2, Arhgap21, Gm13375, Apbb1ip,
Acbd5, Spopl, Pnpla7, Mrpl41, Gm24875, Abca2, Traf2, Lcn6, Tmem250, Gpsm1, Sec16a, 0610009E02Rik, Notch1, Snora43, Surf6, Surf2, Surf1, Rexo4, Fam163b, Ntng2, 6530402F18Rik, Rapgef1, Urm1, Odf2, Zer1,
Endog, Sh3glb2, Ptpa, 1700001O22Rik, Tor1b, Tor1a, Usp20, Pomt1, ENSMUSG00000086216, Lcn2, Gm37169, Gm23369, St6galnac6, Cdk9, Mir2861, Mir3960, Ttc16, Ptrh1, Stxbp1, Garnl3, Angptl2, Ralgps1, Zbtb34, Mvb12b, Traf1,
ENSMUSG00000083533, Cntrl, ENSMUSG00000084768, Gm35202, Pdcl, Strbp, Olfml2a, Arpc5l, Acvr2a, Orc4, Mbd5, Kif5c, ENSMUSG00000085429, Rbm43, Nmi, Acvr1c, Tanc1, Tank, Gm13565, Ttc21b, Cers6, Phospho2, Cfap210, Metap1d, Dlx1as,
Cdca7, Sp3os, Scrn3, Cirsr, Gpr155, ENSMUSG00000087176, Wipf1, Lnpk, ENSMUSG00000087205, Mtx2, Ift70b, Prkra, Plekha3, Sestd1, Dnajc10, Ssrp1, P2rx3, Madd, Acp2, ENSMUSG00000086206, Arfgap2, Arhgap1, Zfp408, Harbi1, Atg13,
Gm9821, Mir6999, ENSMUSG00000085261, Cd82, Ttc17, 2810002D19Rik, Iftap, Rag2, Commd9, ENSMUSG00000085417, Trim44, Cd44, Cat, Abtb2, Qser1, Prrg4, Elp4, Immp1l, Emc4, Rasgrp1, Gpr176, Eif2ak4, Bub1b, Plcb2, Rad51,
Dnajc17, Zfyve19, Chp1, Exd1, Nusap1, Oip5, Ndufaf1, Mapkbp1, Ganc, Gm52968, Zfp106, Cdan1, Mapda, Lcmt2, Ppip5k1, Serf2, Hypk, Serinc4, Ctdspl2, Mageb3, Slc28a2, Gm14086, Spata5l1, Sqor, Dut,
Gabpb1, Ap4e1, Ncaph, Dusp2, Mtln, Gm14009, Gm14010, Polr1b, Stk35, Snrpb, Nop56, Ubox5, Fastkd5, Ddrgk1, Dnaaf9, Atrn, ENSMUSG00000085566, Pank2, Smox, 5330413P13Rik, Lamr1-ps1, Pcna, ENSMUSG00000087377, Gpcpd1, Mkks,
Slx4ip, Gm56450, Tasp1, Kif16bos, Cd93, Nxt1, Zfp120, Nsfl1c, Scrt2, Tbc1d20, Rbck1, Bcl2l1, Tm9sf4, Tspyl3, Efcab8, Cdk5rap1, 1700003F12Rik, Dynlrb1, Acss2, Gss, ENSMUSG00000085010, Mmp24os1, Rbm39, Cnbd2, Scand1,
Aar2, Dlgap4, 4930405A21Rik, Sla2, Actr5, Ppp1r16b, Sack1d, Zhx3, Ttpal, Slc35h1, Elmo2, Eya2, ENSMUSG00000085274, Gm11461, ENSMUSG00000093063, Znfx1, Zfas1, Gm25878, ENSMUSG00000098430, B4galt5, Gm11476, Mocs3, Dpm1, ENSMUSG00000093752, Nfatc2,
Mims2, Rtf2, LOC118568483, Zbp1, Lsm14b, Rps21, Mir3091, Gmeb2, Rtel1, Tpd52l2, Pcmtd2, Mrps28, Snx16, Ca2, Mtfr1, Pde7a, Gm43672, Tnfsf10, Phc3, Skil, Zmat3, Pik3ca, Ndufb5, Mrpl47, Fxr1,
Gm43077, Exosc9, Bbs7, Ankrd50, Hspa4l, Slc7a11, Naa15, 5031434O11Rik, Mgst2, Gm37170, Supt20, Exosc8, Alg5, Tsc22d2, Serp1, Eif2a, ENSMUSG00000106553, Gpr171, ENSMUSG00000036381, Tiparp, 4931440P22Rik, Lekr1, Ccnl1, Gm37305, Rsrc1,
1110032F04Rik, Gm17641, Rapgef2, 6430573P05Rik, Trim2, Fbxw7, Dclk2, Cd1d2, Arhgef11, ENSMUSG00000093230, 1700113A16Rik, Cct3, Tsacc, ENSMUSG00000078691, Slc25a44, Ubqln4, Lamtor2, ENSMUSG00000093390, Rit1, Hcn3, Krtcap2, Trim46, Dpm3, Efna4, ENSMUSG00000097004,
Cks1b, Shc1, Pmvk, Adar, Gm8969, Ltap1, Ubap2l, Snapin, Chtop, S100a3, S100a2, S100a10, Mrpl9, Oaz3, Pogz, Psmb4, Rfx5, Vps72, Prune1, Setdb1, Mrps21, C920021L13Rik, Ciart, BC028528, Plekho1,
H2ac21, Gm15444, Gm42743, Gm20628, H2bc18, ENSMUSG00000094812, ENSMUSG00000074398, Pias3, Rnf115, Polr3c, Gphr, Gja5, Sec22b, Gm15999, Notch2, Gm43134, Trim33, Gm25009, Dclre1b, Ap4b1, Gm43064, ENSMUSG00000105659, Gm29560, Mov10, St7l,
Capza1, Atp5pb, 2010016I18Rik, Dram2, Cept1, Lrif1, ENSMUSG00000050179, Kcna2, Lamtor5, Gstm4, Sars1, Tmem167b, Taf13, Clcc1, ENSMUSG00000105509, Dph5, A930005H10Rik, Rtca, Dbt, Sass6, Trmt13, Agl, Ptbp2, Cnn3, Bcar3,
Arln, 4933405D12Rik, Mettl14, Snora24, ENSMUSG00000104960, Gm43005, Elovl6, Gm35986, Mcub, ENSMUSG00000104859, Npnt, Ints12, Gstcd, Tet2, Gm42567, Cisd2, Ube2d3, 4930539J05Rik, Slc39a8, Gm18330, Ppp3ca, Dnajb14, Lamtor3, Gm43689, Trmt10a,
Mttp, Adh5, Pdlim5, Gbp5, Pkn2, Gm43646, Lmo4, Sh3glb1, Odf2l, ENSMUSG00000105619, 2410004B18Rik, Mcoln2, Spata1, Gng5, Prkacb, Zzz3, Acadm, Cryz, Tyw3, Erich3, Lrriq3, Fpgt, Srsf11, Lrrc40, Gm43362,
Tmem68, Tgs1, Chchd7, Bpnt2, Nsmaf, Asph, ENSMUSG00000092724, Cfap418, ENSMUSG00000106355, Plekhf2, Ndufaf6, Ccne2, Virma, Tmem67, Decr1, Nbn, Cpne3, Atp6v0d2, Ggh, Mms22l, Manea, Gm11927, ENSMUSG00000083872, Bach2, Casp8ap2,
Ankrd6, Rngtt, Gm11934, Mob3b, Rigi, Topors, Ndufb6, Kif24, Nudt2, Arhgef39, Zcchc7, Zbtb5, 1700055D18Rik, Tomm5, Gm12411, Ncbp1, Tstd2, Trmo, Hemgn, Rnf20, Abca1, Lexis1, Klf4, Elp1, Abitram,
D630039A03Rik, Ptgr1, Gm12596, Gm12543, Rgs3, Akna, Trim32, Cdk5rap2, Kdm4c, ENSMUSG00000085482, Zdhhc21, Rraga, Haus6, Klhl9, Gm26566, Mtap, Mysm1, ENSMUSG00000086251, Jun, Fggy, Usp1, BB031773, Dhcr24, Pars2, Ttc4,
Cyb5rl, Mrpl37, Gm12802, Lrrc42, Ift25, Yipf1, ENSMUSG00000083957, Coa7, Kti12, Eps15, 9630013D21Rik, Faf1, Spata6, Foxd2, Foxd2os, Cmpk1, Gm24045, Stil, Mob3c, Faah, Nsun4, Lrrc41, Uqcrh, Gpbp1l1, ENSMUSG00000086417,
Urod, Hectd3, Rps8, Gm26330, Snord55, ENSMUSG00000095676, ENSMUSG00000094405, Elovl1, Cdc20, P3h1, AU022252, Ppcs, Zmynd12, Foxo6, Cited4, Exo5, Mfsd2a, ENSMUSG00000086443, Fhl3, Dnali1, Snip1, Meaf6, Gm12932, Oscp1, Ago1,
Lck, Mir8119, Srsf4, Epb41, ENSMUSG00000084869, Gmeb1, Rcc1, Rpa2, Tent5b, Gm29942, Cd52, Sh3bgrl3, Zfp593, Pafah2, Mtfr1l, Maco1, Tmem50a, Grhl3, Pnrc2, Pithd1, ENSMUSG00000059291, Id3, E2f2, Zbtb40, Usp48,
Hp1bp3, ENSMUSG00000078519, Ddost, Otud3, Ubr4, ENSMUSG00000094359, Aldh4a1, Rcc2, Sdhb, Crocc, Cplane2, Zbtb17, Dhrs3, Tnfrsf8, Zfp933, 2510039O18Rik, Exosc10, Camta1, Dnajc11, Zbtb48, Plekhg5, Acot7, A430005L14Rik, Tprg1l, Ski,
Gabrd, Cfap74, Tnfrsf18, AW011738, Gatad1, Akap9, Gm42684, Abcb4, Phtf2, Tmem60, Rsbn1l, Armc10, Fbxl13, ENSMUSG00000106269, 5031425E22Rik, Srpk2, Hycc1, Chpf2, Rheb, 2900005J15Rik, 1700096K18Rik, Rbm33, Slc35f6, Mir5625, Mapre3,
Ost4, Abhd1, Slc5a6, Atraid, ENSMUSG00000101678, Gtf3c2, Nrbp1, Gm9970, Gm15613, Yes1, Gm43852, Ywhah, Fam53a, ENSMUSG00000097271, Tmem129, Tacc3, Nsd2, Poln, Haus3, Rnf4, Tnip2, Mir7036b, Gm42867, Slc75a1, Trmt44,
Grpel1, 2210406O10Rik, Gm26647, Wdr1, Rab28, Cpeb2, Fbxl5, Gm43182, ENSMUSG00000105519, Qdpr, Gm40304, Stim2, Rell1, 5830416I19Rik, Tbc1d1, ENSMUSG00000083435, C030018K13Rik, Gm3716, ENSMUSG00000097640, ENSMUSG00000106205, Tlr6, Rfc1, Smim14, Gm43552, ENSMUSG00000107195,
Pds5a, N4bp2, Gm43769, Atp10d, Tec, Slain2, ENSMUSG00000052154, ENSMUSG00000106958, Lrrc66, Snora26, Dancr, Gm43416, Chic2, Exoc1, Rest, Cox18, ENSMUSG00000096726, G3bp2, ENSMUSG00000088949, Naaa, Nup54, Septin11, Gm43173, Gm24623, Gm33370,
Bmp2k, Gm9484, 5430416N02Rik, ENSMUSG00000098711, ENSMUSG00000098793, Gm42690, Lin54, ENSMUSG00000088742, Cops4, ENSMUSG00000087786, Mrps18c, Helq, Gm43511, Abraxas1, Gm43514, Arhgap24, Klhl8, Thoc2l, ENSMUSG00000105826, Lrrc8c, Cdc7, Btbd8, 4930428O21Rik, Gm43592, Atp5me,
ENSMUSG00000118523, ENSMUSG00000072762, A430073D23Rik, Zfp932, ENSMUSG00000097863, Gm35315, Pole, Pxmp2, Ep400, Chek2, Hscb, Sart3, Iscu, Usp30, Ung, Fam222a, Oasl2, Mlec, Rnf10, Coq5, Dynll1, ENSMUSG00000086368, Triap1, Gatc, Cox6a1,
ENSMUSG00000107288, ENSMUSG00000094377, ENSMUSG00000096243, Cit, 4933424N20Rik, Suds3, Taok3, Gm43637, Wsb2, Fbxo21, ENSMUSG00000088085, Gm10390, Drc10, Tpcn1, Tctn1, Gm15842, Vps29, Rad9b, Arpc3, P2rx4, Rnf34, Kdm2b, A930024E05Rik, Orai1, ENSMUSG00000106555,
4932422M17Rik, Gm15747, Gm42907, Gm15751, Kntc1, Rsrc2, Vps37b, ENSMUSG00000106261, Pitpnm2, Cdk2ap1, Gtf2h3, Eif2b1, Atp6v0a2, Bri3bp, Sfswap, ENSMUSG00000104873, Nipsnap2, Nupr2, Vkorc1l1, Rabgef1, Auts2, Gtf2ird1, Gm42882, Rfc2, ENSMUSG00000072573,
Tmem270, Cldn4, Gm43372, Stx1a, Tbl2, Tmem120a, Ssc4d, Lrwd1, Alkbh4, Prkrip1, Cux1, Ift22, Mospd3, ENSMUSG00000105408, Spacdr, Mepce, Ap4m1, Mcm7, Cnpy4, Taf6, Mblac1, Gpc2, Stag3, Gm43720, Zfand2a,
Micall2, Psmg3, Gm26938, Mad1l1, Gna12, Ap5z1, Fbxl18, Zdhhc4, ENSMUSG00000089889, Gm43397, Smurf1, Ptcd1, Cpsf4, Atp5mf, Zkscan14, Rpl21, Flt3, Pan3, Gm43460, Slc46a3, 8430423G03Rik, Gm50627, Gm42791, 5930430L01Rik, Gm15406,
Gm15408, Gm43150, Tex26, Hsph1, Gm43598, ENSMUSG00000097321, Rfc3, Bet1, Casd1, Sdhaf3, Gm26774, C1galt1, ENSMUSG00000089890, Glcci1, Coxfa4, Samtor, Mdfic, St7, ENSMUSG00000098567, ENSMUSG00000098767, ENSMUSG00000098874, Ing3, Wasl, Smo, Strip2,
Zc3hc1, Exoc4, Akr1b10, Bpgm, Tmem140, Wdr91, Stmp1, Kdm7a, Gm49041, Mkrn1, Gm10244, Adck2, Trbv2, Trbv5, Trbv13-2, Trbj1-1, Trbd1, ENSMUSG00000076490, Ephb6, Fam131b, Cntnap2, Zfp786, Zfp212, Zfp777, ENSMUSG00000092928,
Lrrc61, Gimap8, Gimap9, Gimap4, Gimap1, Tra2a, Pals2, Osbpl3, Spmip4, Hoxa7, Hoxa10, Mturn, Gm28402, Kbtbd2, ENSMUSG00000108080, Ppm1k, Lancl2, Vopp1, Abcg2, Herc3, Mad2l1, Serbp1, Gm42889, Thnsl2, Krcc1,
Mir8112, Gm44110, Gm26628, Retsat, Elmod3, Tgoln1, Gm26640, Gm18402, Suclg1, ENSMUSG00000079511, Ccdc142, Mogs, Ino80b, Dctn1, Tet3, Paip2b, Spr-ps1, Pcbp1, 1600020E01Rik, Gmcl1, Gm44036, Anxa4, Gfpt1, ENSMUSG00000108118, Aplf,
E230015B07Rik, Eefsec, ENSMUSG00000107561, Ruvbl1, Mcm2, Plxna1, Txnrd3, Iqsec1, Xpc, Lsm3, Slc6a6, Slc25a26, Mitf, Foxp1, Gm20696, Eif4e3, Gm44441, Il5ra, Trnt1, Crbn, Setmar, Sumf1, Bhlhe40, 0610040F04Rik, Brpf1,
Gm43928, Emc3, Fancd2, Vgll4, Tamm41, Mkrn2, Tmem40, Cand2, Gm44206, Washc2, 9530062K07Rik, Zfp422, Gm29509, Ankrd26, Dcp1b, Wnt5b, Fbxl14, Rad52, ENSMUSG00000097831, Wnk1, Kdm5a, Pex26, Gm44014, M6pr, Necap1,
Lpcat3, Ptpn6, Atn1, Gm45234, Cdca3, Usp5, Cd4, Mir7045, Gapdh, Mrpl51, Ncapd2, ENSMUSG00000030337, Ndufa9, Cracr2a, Itfg2, Fkbp4, Gm10069, ENSMUSG00000107896, Clec2d, Cd69, Klrd1, Gm45063, Smim10l1, Gpr19, 2810454H06Rik,
Lockd, Gm44238, Wbp11, BC049715, Dera, Aebp2, Gm11077, Pyroxd1, Ldhb, Etfrf1, Dnai7, Rep15, Caprin2, Rps9, Ppp1r12c, Tnnt1, Ube2s, Zfp583, Zfp954, Gm44697, Zfp551, Zfp606, Zscan18, ENSMUSG00000109594, 1810019N24Rik,
Mzf1, Selenow, Bbc3, Sae1, Pnma8b, Pnma8c, Ppp5c, Ccdc61, Fbxo46, Eml2, Mir330, ENSMUSG00000097266, Fosb, Klc3, Gm23099, Relb, Tomm40, Gm16184, Igsf23, Zfp93, Zfp61, ENSMUSG00000088354, ENSMUSG00000108523, Zfp526, Cic,
Pafah1b3, Shkbp1, Prx, ENSMUSG00000087371, Hipk4, Zfp607b, ENSMUSG00000108968, Zfp36, Gm44710, Gmfg, Sirt2, Nfkbib, Gm44702, Map4k1, Eif3k, Catsperg1, Zfp790, Zfp27, Mir7668, Zfp382, Zfp146, Gm5113, E130208F15Rik, Arhgap33, Psenen,
U2af1l4, Gm49396, Tmem147, Tmem147os, Gm10640, ENSMUSG00000108737, ENSMUSG00000086184, Gpatch1, Gm33989, Zfp175, Gm44818, Zfp719, 1700028J19Rik, 2410002F23Rik, Gm28496, 1700008O03Rik, Emc10, Garin5a, Pold1, Fuz, Gm45713, Flt3l, Pih1d1, Aldh16a1, ENSMUSG00000076036,
Bcat2, Fut2b, ENSMUSG00000003271, ENSMUSG00000109602, Cyth2, Gm45444, Tmem143, Syngr4, Emp3, Uevld, Gm45041, Tubgcp5, Ube3a, Gm32633, Trpm1, Mir6416, Fan1, Chsy1, Adamts17, Mef2a, ENSMUSG00000109329, Pgpep1l, Fam169b, Chaserr, Gm44734,
AU020206, Agbl1, Mrps11, Mrpl46, Cib1, Gdpgp1, Ngrn, Gm15880, Pde8a, Rps17, Btbd1, Gm44916, Mex3b, ENSMUSG00000109383, A530021J07Rik, Stard5, Gm16638, ENSMUSG00000085080, Tlnrd1, 2610206C17Rik, Ctsc, Gm45223, Crebzf, Ddias, Alg8,
Ndufc2, Ints4, Thap12, ENSMUSG00000086477, Uvrag, Gm45185, Gdpd5, Snord15b, Rps3, Snord15a, Neu3, ENSMUSG00000108985, Ppme1, C2cd3, ENSMUSG00000109171, Stard10, Lrrc51, Numa1, Stim1, Trim12c, Fhip1b, Gm45885, Smpd1, Arfip2, ENSMUSG00000089847,
Gm45799, Mrpl17, Eif3f, Rpl27a, Wee1, Sbf2, Ctr9, Gm45355, Rras2, Psma1, Pik3c2a, ENSMUSG00000108461, Rps15a, Arl6ip1, Tmc5, Knop1, Iqck, Rexo5, Eri2, Eef2k, Plk1, ENSMUSG00000086942, Lcmt1, Il4ra, Sbk1,
Eif3c, Gm25579, Mapk3, Ino80e, Hirip3, Kctd13, Sez6l2, Asphd1, Kif22, Mylpf, Tbc1d10b, ENSMUSG00000000486, Zfp553, Sephs2, Gm44729, Itgal, Prr14, Phkg2, Gm28198, Rnf40, Cfap119, Zfp629, Fbxl19, Kat8, Wdr11,
Lhpp, Fam53b, Edrf1, Uros, Bccip, 5830432E09Rik, Lrrc27, Stk32c, Gm45328, Cfap46, Mtg1, Bet1l, Ric8a, Gm45785, Ptdss2, Mir210, Tspan4, Polr2l, ENSMUSG00000109936, Ctsd, Tssc4, Fadd, LTO1, Bc1, Pnpla6,
Evi5l, Ccl25, Elavl1, Gm7461, Gm6410, Efnb2, ENSMUSG00000040467, Abhd13, Lig4, Rab20, ENSMUSG00000096957, Ankrd10, Mir7238, Tubgcp3, 4931415C17Rik, Upf3a, Tdrp, Erich1, ENSMUSG00000074461, BB014433, Mcph1, Agpat5, Xkr5, Gm10060, Nek3,
Smim19, Slc20a2, Polb, Ikbkb, Plekha2, ENSMUSG00000110148, Tti2, Snord13, Pofut3, Wrn, Purg, Gsr, Gtf2e2, ENSMUSG00000049476, Dctn6, ENSMUSG00000109869, Tnks, ENSMUSG00000054247, Gm38414, Trmt9b, AI429214, Cyp4v3, Snx25, Gm15634, Slc25a4,
Cenpu, Neil3, Spcs3, Sap30, Hmgb2, Hpf1, Sh3rf1, Cbr4, Tmem192, Gm45242, Nat2, ENSMUSG00000087266, Zfp964, Nr2c2ap, Slc25a42, Upf1, Klhl26, Ell, Ssbp4, Gm45546, ENSMUSG00000080058, Mast3, Il12rb1, Gtpbp3, Bst2,
Tmem221, Niban3, Jak3, Fcho1, Zfp709, Zfp882, Hsh2d, Fam32a, Tmem38a, Smim7, Prmt9, Slc10a7, Rbmxl1, Lsm6, Gypa, Smarca5, Inpp4b, Noazfp, Elmod2, Scoc, Pkn1, Ddx39a, Misp3, Mir1199, Rfx1,
C330011M18Rik, Dcaf15, Gm26887, Zswim4, Ier2, G430095P16Rik, Rad23a, Prdx2, Rnaseh2a, Thsd8, Hook2, Wdr83, Wdr83os, Tent4b, Snx20, Rbl2, Aktip, ENSMUSG00000109669, Nudt21, Ogfod1, Nlrc5, ENSMUSG00000097194, Arl2bp, Adgrg5, Gins3,
Cnot1, 4930513N10Rik, Cklf, Nae1, Ca7, Cbfb, Tradd, Fbxl8, Elmo3, Zdhhc1, Pard6a, Acd, Tsnaxip1, Ranbp10, Dpep2, Nfatc3, Pla2g15, Sntb2, Terf2, Mir7075, Cyb5b, Wwp2, Txnl4b, Dhx38, Aars1,
Wdr59, Znrf1, Tmem170, 1700030J22Rik, Gcsh, Cmip, Sdr42e1, Mbtps1, Gins2, ENSMUSG00000097773, Fbxo31, ENSMUSG00000110631, Cyba, Trappc2l, Galns, Cbfa2t3, Gm10612, Cdk10, Spire2, Tcf25, Galnt2, Gm9172, Sipa1l2, Irf2bp2, Nrp1,
Mir1903, Itgb1, Zfp1006, Gm10717, Mir101c, Msantd4, Mir5618, Birc3, Izumo1r, Panx1, Cep295, Chordc1, Zfp558, Zfp266, Fbxl12os, Gm48069, Fbxl12, Ubl5, S1pr2, Cdc37, Slc44a2, Gm39302, Dnm2, Tmed1, Yipf2,
Timm29, Spc24, Anln, Herpud2, Gm29642, Acad8, Thyn1, Snx19, ENSMUSG00000111109, Ets1, Hyls1, Pate2, Msantd2, Ubash3b, Sc5d, Oaf, Gm30373, Dpagt1, Hmbs, Hyou1, ENSMUSG00000111088, Gm47204, Gm47230, Phldb1, Arcn1,
Gm48719, Mpzl3, Gm48840, Jaml, Scn2b, Ttc12, Dlat, Ppp2r1b, 2010007H06Rik, Pou2af3, Npat, Atm, Slc35f2, Ireb2, Psma4, AY074887, Etfa, Scaper, Gm7435, Pstpip1, Gm37842, Gm47175, Snx33, Imp3, ENSMUSG00000074284,
Commd4, Fam219b, ENSMUSG00000097445, Csk, Clk3, Arid3b, Ubl7, ENSMUSG00000097604, Nptn, Lrrc49, Gm5122, ENSMUSG00000111180, Tle3, ENSMUSG00000074256, Kif23, Cln6, 2300009A05Rik, Gm16759, Smad3, Smad6, Rpl4, Zwilch, Gm48855, Rab11a, Parp16,
ENSMUSG00000095892, Pdcd7, Ppib, Herc1, Aph1b, Bnip2, Gm28731, ENSMUSG00000111043, Gm10642, Aqp9, Tcf12, Mns1, Gm27231, Rfx7, 4930509E16Rik, Nedd4, ENSMUSG00000096559, Atosa, Gnb5, ENSMUSG00000111348, 4933433G15Rik, Tmod3, Elovl5, Fbxo9, ENSMUSG00000065037,
Gsta4, Cgas, Mto1, Gm17324, Eef1a1, Slc17a5, Senp6, Phip, Syncrip, Morf4l1, Gm37545, Plod2, B430319G15Rik, U2surp, Gm28424, Atr, 1700065D16Rik, Xrn1, ENSMUSG00000097777, ENSMUSG00000056418, ENSMUSG00000102097, Slc25a36, Pik3cb, Dbr1, Sox14,
Cep63, Anapc13, Rab6b, 5830418P13Rik, Gm47328, Atp2c1, Ppm1m, Acy1, Rbm15b, Mapkapk3, Zmynd10, Rassf1, Rbm5, Traip, Inka1, Cdhr4, Gpx1, Gm37401, Usp19, Qars1, Slc25a20, Ccdc51, Tma7, Dhx30, Gm42638,
Cripto, Lrrfip2, 2900079G21Rik, Pdcd6ip, Cnot10, Dync1li1, Cmtm6, Cmtm7, Stt3b, D730003K21Rik, ENSMUSG00000111639, Rpsa, Ctnnb1, Ulk4, ENSMUSG00000110863, Ano10, Abhd5, Tcaim, 1110059G10Rik, Kif15, Ccdc22, Gm36995, Gripap1, Pim2, Pqbp1,
Timm17b, Wdr13, Rbm3, Rbm3os, Ftsj1, Gm14493, Bcor, Kdm6a, Jade3, Uba1, Cdk16, ENSMUSG00000092838, Zfp182, Zcchc12, Pgrmc1, Slc25a5, Zbtb33, Gria3, Sh2d1a, Sash3, Aifm1, Slc25a14, Firre, Stk26, Phf6,
Rtl8b, Slc9a6, Htatsf1, Fmr1, ENSMUSG00000098736, Eola1, Haus7, Arhgap4, Hcfc1, Irak1, Mir718, Mir5132, Tafazzin, Dnase1l1, Lage3, Ikbkg, G6pdx, Mpp1, Zc4h2, Msn, Il2rg, ENSMUSG00000092463, Hdac8, Rlim, Abcb7,
5530601H04Rik, Pbdc1, Atp7a, Pgk1, Hmgn5, Apool, Armcx1, Zmat1, Slc25a53, ENSMUSG00000082031, Nxt2, Phf8, Kdm5c, Rps6ka3, Sh3kbp1, Ctps2, Zrsr2, Siah1b, Fancb, Mospd2, Gemin8, Ofd1, Trappc2, Tceanc, Tmsb4x
